Gene set: PMC7958140-13073 2021 859 MOESM15 ESM.xlsx-Two fold-Phospho Down 2 Fold At 48Hpi RNA Processing
Species: Homo sapiens
Database: Enrichr library Rummagene signatures
Study: PMC7958140
Set type: gene sets mined from supplementary tables of open-access papers
Resource: https://rummagene.com/

Labelled down (156):
CNOT12, LLGL2, GTF2F1, SPP1, MYO18A, SPAG9, PPP1R14A, CARMIL1, XRCC1, PDCL, STMN1, CASC3, EIF4B, TOR1AIP1, MAP4K4, PAICS, PPFIA1, NPM1, CTNNA2, H1-2, IGFBP1, TPTEP2-CSNK1E, RPLP2, ZNF638, TMPO,
ABL1, RBM6, PRPF3, SPEN, RIF1, LAMTOR1, HSP90AB3P, PDLIM1, NOPCHAP1, RAD9A, KANSL2, DHX15, YPEL5, ZC3H11A, PUM3, RTN2, NCOA2, ZRANB2, SRC, BLOC1S3, BCLAF1, PHRF1, AHNAK2, LMO7, CPSF7,
ARFGAP1, SHROOM3, INCENP, DEK, CAMK2D, JPT2, RPL12, CCDC86, COIL, SEC23IP, PPP4R2, LYAR, MORC2, TBC1D4, EPS8, NDUFV3, ZYX, ZNF800, TEP1, PRCC, NIFK, CCDC6, ALDH3A1, PDS5A, PCM1,
LEO1, ELAVL1, MAP1B, H1-4, NUCKS1, SRRM2, AP3D1, EGFR, EFHD2, RNF213, AKAP13, GOLGA4, UFD1, TNS3, TBC1D13, NSUN2, TOM1, SCAF1, ZNF768, NOP2, ZC3H13, KRI1, WNK1, AMBRA1, PPP1R12A,
HAUS6, NUCLEOLIN, MAPK1, PAF1, IFRD2, CTR9, RPS6, RBM39, RREB1, RSL1D1, TRIP12, NCAPD3, PPP1R37, INTS1, WDR55, RETREG3, TRMT1, ANKS3, EHHADH, KIF13B, DDX18, H1-5, CYB5B, HTATSF1, RNF103-CHMP3,
CHMP3, AHNAK, ERBIN, AKAP12, RPL14, KMT2A, ZC3H11B, CALD1, FOXA1, TERF2, HMGA1, DDX24, CHMP7, PAXBP1, MIA3, ASPH, DOCK5, CCDC9B, CSNK1E, SYNM, CAST, DDX10, NASP, HSP90AB1, FLNA,
MYBBP1A, MARCKS, ABLIM1, MACROH2A1, MTUS1, SRSF6
